Gene set: Toll Like Receptor 9 (TLR9) Cascade R-HSA-168138
Species: Homo sapiens
Database: Enrichr library Reactome 2022
Set type: genes taking part in a curated pathway
Resource: https://reactome.org/download-data

Genes (106):
AGER ALPK1 APP BTRC CASP8 CHUK CREB1 CUL1 DUSP3 DUSP4 DUSP6 DUSP7 ECSIT EEA1 FBXW11 FOS GDNF HMGB1 HOXC13 IKBIP IKBKB IKBKG IRAK1 IRAK2 IRAK4
IRF7 JUN KCNH8 LRRC14 LY96 MAP2K1 MAP2K3 MAP2K4 MAP2K6 MAP2K7 MAP3K1 MAP3K7 MAP3K8 MAPK1 MAPK10 MAPK11 MAPK14 MAPK3 MAPK7 MAPK8 MAPK9 MAPKAPK2 MAPKAPK3 MEF2A MEF2C
MYD88 N4BP1 NDUFA2 NFKB1 NFKB2 NFKBIA NFKBIB NKIRAS1 NKIRAS2 NLRC5 NLRX1 NOD1 NOD2 PELI1 PELI2 PELI3 PIK3C3 PIK3R4 PPP2CA PPP2CB PPP2R1A PPP2R1B PPP2R5D RBSN RELA
RIPK2 RPS27A RPS6KA1 RPS6KA2 RPS6KA3 RPS6KA5 S100A12 S100B SAA2 SKP1 TAB1 TAB2 TAB3 TANK TICAM1 TIFA TLR4 TLR7 TLR9 TMED7-TICAM2 TNIP2 TP53 TRAF6 UBA52 UBB
UBC UBE2N UBE2V1 USP14 USP18 VRK3
